# decreased U2/U5/U6 snRNP complex level

Organism: Schizosaccharomyces pombe
Source: PomBase single-locus phenotype annotations

A physical cellular phenotype observed in the vegetative growth phase of the life cycle in which cells contain fewer U2/U5/U6 snRNP complexes than normal.

Genes whose perturbation gives this phenotype (1):
- smn1 (SMN complex subunit Smn1/Gem1): tdSMN (fusion_or_chimera, Not assayed or wild type, gel electrophoresis) PMID:20400941

Identifier: FYPO:0003685
Synonyms: decreased U2-type post-mRNA release spliceosomal complex level; decreased U2/U5/U6 snRNP complex level during vegetative growth; reduced U2/U5/U6 snRNP complex level; U2/U5/U6 snRNP complex present at decreased level
Parent terms: is a altered level of macromolecular complex during vegetative growth; is a abnormal cellular physical quality phenotype during vegetative growth
